Organism: Homo sapiens
Source: miEAA, miRWalk GO mature

microRNAs (59):
- hsa-miR-503-5p
- hsa-miR-33a-5p
- hsa-miR-155-5p
- hsa-miR-29c-3p
- hsa-miR-10a-5p
- hsa-miR-520g-3p
- hsa-miR-146a-5p
- hsa-miR-150-5p
- hsa-miR-185-5p
- hsa-miR-340-5p
- hsa-miR-30a-5p
- hsa-miR-335-5p
- hsa-miR-21-5p
- hsa-miR-520h
- hsa-miR-372-3p
- hsa-miR-134-5p
- hsa-miR-124-3p
- hsa-miR-330-3p
- hsa-miR-17-5p
- hsa-miR-140-5p
- hsa-miR-26b-5p
- hsa-miR-205-5p
- hsa-miR-107
- hsa-miR-449c-5p
- hsa-miR-106a-5p
- hsa-miR-361-5p
- hsa-miR-302d-3p
- hsa-miR-106b-5p
- hsa-miR-146b-5p
- hsa-miR-195-5p
- hsa-miR-16-5p
- hsa-miR-200b-3p
- hsa-miR-20a-5p
- hsa-miR-101-3p
- hsa-miR-375-3p
- hsa-miR-193b-3p
- hsa-miR-424-5p
- hsa-miR-9-5p
- hsa-miR-373-3p
- hsa-miR-200c-3p
- hsa-miR-383-5p
- hsa-miR-19a-3p
- hsa-miR-20b-5p
- hsa-miR-34b-5p
- hsa-miR-186-5p
- hsa-miR-133a-3p
- hsa-miR-504-5p
- hsa-miR-145-5p
- hsa-miR-34a-5p
- hsa-miR-15b-5p
- hsa-miR-147a
- hsa-miR-93-5p
- hsa-miR-125a-5p
- hsa-miR-19b-1-5p
- hsa-miR-126-3p
- hsa-miR-34b-3p
- hsa-miR-15a-5p
- hsa-miR-29b-3p
- hsa-miR-378a-3p

microRNA set: GO0043129 surfactant homeostasis
